# ESMOLOL

Organism: Homo sapiens
Source: DSigDB
Evidence: text mining of abstracts

Genes named with it (1):
- ARSA (arylsulfatase A): PMID 21716962, 21655008, 21189853, 24312801, 21696933, 23588865
